SP100 (SP100 nuclear body protein)
Homo sapiens, ChEA3 tissue library, circulatory

Content: genes co-expressed with the factor in samples of this tissue

Co-expressed genes (300):
LARP4B, ME2, SP110, IFIT2, ZNG1C, MIMS1, ATP6V0A2, GON4L, MARVELD2, MOSMO, BTBD7P1, RP11-38O23.4, BMPR1B, ZNF121, PSG2, ZC3HAV1, TINCR, RAB12, CXCL14, NABP1, KCNJ14, KCNJ15, SHISAL2A, WDR43, AVL9,
PTAFR, EFNA5, DCAF4L1, LRAT, ZNF662, GDPGP1, S1PR2, ONECUT3, CDKL1, RAD54L2, PLEKHS1, SOX11, ATAD3C, ATP1B1, PNPT1, ZNF66, RP11-762H8.2, DCP1A, NEUROD2, RP11-10O17.1, NPM1P40, ANKRD22, SKIDA1, ZCCHC8, PRRG3,
RSKR, CEP43, CA5A, CCT6B, GPM6A, RP11-286N22.8, EML6, FCRL2, NCALD, RNF149, UBE2W, CYP3A5, EPSTI1, DTX3L, BCORP1, TMEM68, MX2, LGI1, PLA2G2D, ACSF3, RIPOR2, CHDH, SCN2B, ST8SIA1, ZBTB8B,
TRIM72, SCLY, TTYH1, PER2, AC010287.1, CYP1A2, MTPAP, SAMHD1, PGBD4, SEPTIN14, TOGARAM2, ZNF773, GPR35, SLC30A7, GSTO2, ZNF396, UQCRHL, ZNF385C, PLEKHA3, RASSF6, CHST5, ZNF333, PAQR8, MEFV, TNFSF13B,
HERC5, CFAP251, SDK2, LYPD5, C1orf167, ACKR2, RP11-484L7.1, IFIT5, CHST12, RO60, MARVELD3, TMEM33, SPATA17, RP11-231P20.2, BCDIN3D, ANKS4B, FAM186A, CNR2, HOXA3, ZNF268, PARP9, AC000367.1, ZNF280C, DCLRE1C, NPAS3,
DR1, MOBP, GIPR, OPRD1, RP5-1198O20.5, TLR10, CTD-2521M24.4, CRPPA, TCEANC, EFCAB11, GPR157, RNF157, TRIM38, PLA2G4D, AC073065.3, MRLN, MACC1, NPFFR1, IBA57, TTPA, TTC22, C6orf62, VDAC1P8, AC007040.11, PARD6B,
DDX52, IFIT3, GPLD1, NANOG, SLC25A45, KLRK1, CFAP68, GATAD2B, ZNF114, NDUFV3, WHAMM, ZBTB8A, IQCN, ALG14, MASP2, PLSCR1, CYP4F8, SLC15A1, MOGAT3, MORC2, METTL16, EMX2, PAN3, RP1L1, C12orf60,
DDX60L, BACH2, SAMD9, KB-1980E6.2, RAP2C, ZNF419, FFAR2, C3orf70, KLLN, SLC4A5, SLC36A2, LRRC19, SDE2, ETFBKMT, RIT1, SLX4IP, CCNB3P1, PHACTR3, PCDHB1, PXYLP1, SCIN, PIGM, ZNF285, ERN1, IGHV1OR15-2,
ADD2, ARK2N, MSX1, AP003068.18, MEIOC, ZNF284, SLC24A4, PARP12, BSND, ZBED5, HSPBAP1, ZNF969P, TRIM69, ZNF665, LCMT2, LRRC74B, C16orf54, ANKS1B, FBXO48, GAN, IFIT1, ABC7-481722F1.1, AC003958.1, AC005034.2, AC009892.5,
AC026185.1, AC134915.1, AZGP1P2, CTD-2206N4.1, DEFB117, GUSBP10, IGHV3OR16-6, IGHV7-40, IGLV1-41, KRT41P, KRTAP1-4, NMS, OR2H4P, OR4A48P, OR4R2P, OR51A2, OR51N1P, OR5J7P, OR6C69P, PRAMEF25, RP1-209B9.2, RP1-249C1.1, RP1-91N13.1, RP11-1137G4.5, RP11-21I4.4,
RP11-248B24.5, RP11-265D19.7, RP11-289I10.3, RP11-393I23.3, RP11-432M8.14, RP11-498E11.2, RP11-536P16.4, RP11-550A9.1, RP11-554L12.3, RP11-666A1.7, RP11-740N7.3, RP11-745K9.2, RP11-97F8.1, RP4-551E13.2, RPS28P8, RPS29P24, SLC2A13P1, VPREB1, BCL11A, FZD5, RPS6KA6, KLHDC1, AFF3, RP11-111M22.2, KCNA7,
ETV6, CADM1, MYO15A, NUDT19, TRIM14, FAM184B, TMEM266, RYR3, ZNF660, NCMAP, RP11-687F6.4, ZNF835, SH3BP2, GARIN3P1, KCNG4, CCDC170, KCNT1, LDLRAD1, RP11-617J18.1, MAK16, PHACTR1, GMEB1, FUT9, CCR4, OR5AL2P
